# GOBP_RESPONSE_TO_HEPATOCYTE_GROWTH_FACTOR

Organism: Homo sapiens
Source: MSigDB 2026.2.Hs, GO biological process

response to hepatocyte growth factor

Members (13):
- APPL2 (adaptor protein, phosphotyrosine interacting with PH domain and leucine zipper 2)
- NRP1 (neuropilin 1)
- LGMN (legumain)
- VIL1 (villin 1)
- BCAR1 (BCAR1 scaffold protein, Cas family member)
- CRK (CRK proto-oncogene, adaptor protein)
- GCLM (glutamate-cysteine ligase modifier subunit)
- GCLC (glutamate-cysteine ligase catalytic subunit)
- APPL1 (adaptor protein, phosphotyrosine interacting with PH domain and leucine zipper 1)
- ADAMTS12 (ADAM metallopeptidase with thrombospondin type 1 motif 12)
- HGF (hepatocyte growth factor)
- CASR (calcium sensing receptor)
- CRIPTO (cripto, EGF-CFC family member)

Exact source: GO:0035728
